Gene list: Marginal Zone B-Cell Lymphoma
Species: Homo sapiens
Database: Harmonizome dataset DisGeNET Gene-Disease Associations
Description: A B-cell lymphoma that is characterized by initial formation in the marginal zones of lymph tissue. (Human Disease Ontology, DOID_0050748)
Link: https://www.disgenet.org/browser/0/1/0/C1367654
Set type: disease
Association: gene-disease associations curated from genetic association studies
Measurement: genetic association by data aggregation from genome-wide association and other genetic association studies

Genes (114):
ABCB6, AICDA, AKT1, ARR3, ATM, BCL10, BCL2, BCL6, BIRC3, BTLA, BTNL2, C1QC, CARD11, CASP10, CASP3, CASP8, CASR, CCND1, CD19, CD200, CDH1, CDKN1B, CDKN2A, CIB1, CRNN,
CXADR, CXCR3, CXCR4, CXCR5, DRC1, DSP, FAS, FBXW8, FCER2, FCRL1, FCRL4, FOXP1, GCSAM, GPR34, HLA-B, HLA-G, ICAM1, IFNGR2, IGH, IKZF3, IL12A, IL13, IL2RA, IL7R, IRF4,
JAK2, KALRN, KNTC1, KRT20, LAIR1, LMO2, LOC102723407, LOC102724971, LOC105379528, LPL, MAD2L1, MALT1, MCL1, MDM2, MEF2B, MGAT5, MLH1, MME, MNDA, MS4A1, MUM1, MXI1, MYC, MYD88, NBN,
NCOA5, NDUFS4, NLRP2, NOS1, NOS2, NOTCH2, NR1I3, PAX5, PDLIM5, PIK3CA, PIK3CB, PIK3CD, PIK3CG, PRKAR1A, PTPRJ, RAD50, RHOH, ROR1, RTEL1, SLC35B2, SMUG1, SOX11, SPG7, SPN, STMN1,
TLR1, TLR10, TLR2, TLR6, TNF, TNFAIP3, TP53, TRAF3, TRIM13, TYMS, VCAM1, VMP1, ZBTB46, ZMIZ1
